Atg12 activating enzyme activity (GO:0019778)
Homo sapiens, miEAA, GO Annotations indirect mature

microRNAs (29):
hsa-miR-106a-5p hsa-miR-1266-5p hsa-miR-154-5p hsa-miR-210-3p hsa-miR-3127-5p hsa-miR-320c hsa-miR-34a-5p hsa-miR-375-3p hsa-miR-3918 hsa-miR-3922-5p hsa-miR-4518 hsa-miR-451b hsa-miR-4640-3p hsa-miR-4640-5p hsa-miR-4685-5p hsa-miR-4687-5p hsa-miR-4708-3p hsa-miR-4726-5p hsa-miR-4733-3p hsa-miR-4753-5p hsa-miR-6749-3p hsa-miR-6753-5p hsa-miR-6783-5p hsa-miR-6802-3p hsa-miR-6826-5p
hsa-miR-6837-5p hsa-miR-6879-3p hsa-miR-6895-5p hsa-miR-96-5p
